Organism: Homo sapiens
Source: Harmonizome dataset DrugBank Drug Targets
Set type: drug
Association: protein-drug associations by manual literature curation
Measurement: association by literature curation

Genes (10):
SLC5A6, PCCA, HLCS, ACACA, PCCB, PC, MCCC1, ACACB, CYP1B1, MCCC2

Set: Biotin
An organic heterobicyclic compound that consists of 2-oxohexahydro-1H-thieno[3,4-d]imidazole having a valeric acid substituent attached to the tetrahydrothiophene ring. The parent of the class of biotins. (Chemical Entities of Biological Interest Ontology, CHEBI_15956)
Link: http://www.drugbank.ca/drugs/DB00121
